Organism: Homo sapiens
Source: Harmonizome dataset DISEASES Text-mining Gene-Disease Association Evidence Scores 2025
Set type: disease
Association: gene-disease associations from automated text-mining of biomedical literature
Measurement: association by text-mining

Genes (49):
SLC5A2, KRTAP4-4, KRTAP12-3, PDZRN4, NXN, KRTAP10-8, ECM1, KRTAP9-8, ANTXRL, KRTAP10-7, KRTAP4-11, ANXA9, DPP4, LGALS7B, IFNA16, LGALS7, IFNA21, IFNA10, IFNA14, IFNA7, IFNA8, IFNA6, IFNA5, IFNA13, IFNA4,
IFNA17, DEFB118, CDC42EP3, ANKRD18A, SI, IFNA2, INS, COL17A1, MGAM, SLC5A1, CATSPERD, SYT15, SPON1, GLP1R, GYPC, BOLA1, DST, IFNA1, DEFB114, GALE, DEFB126, TNF, DR1, TMEM37

Gene set: Vulvitis
